Transcription factor: ZKSCAN8 (zinc finger with KRAB and SCAN domains 8)
Species: Homo sapiens
Database: ChEA3 tissue library, cervix
Content: genes co-expressed with the factor in samples of this tissue

Co-expressed genes (300):
FNBP4 TCERG1 ACAD11 ZNF248 WDR19 CH17-258A22.4 NBPF8 RBM12B CPSF6 ZDHHC23 AHSA2P NR2C2 ZNF621 NR2C1 ZSCAN9 TRAF5 UBE2G2 WDR11 DDX17 ANAPC5 NEU3 PAN2 OGA RCOR3 TARBP1
DCAF8 PLEKHA8 RP11-192M23.1 RBAK LRP6 ALG10B RLIM ZFC3H1 TAS2R20 PTCD3 ADAT2 FBXO9 LUC7L3 AC024937.6 RNF169 TMTC4 GOLGA2P5 MRPS25 ZNF623 OTUD3 TAS2R6P ZFP62 SLC25A36 FAM219B NKTR
GOLGA6L9 PDE8A TTC14 SUGP2 GOLGA8B PAXBP1 CEP120 SLC25A27 PRTG MAT2A TAS2R5 PRPF39 CREBZF NUDT13 MSANTD2 ZC3H11A GLT8D1 ACKR4 CAPRIN2 PARP6 DENND11 RBM26 CCNYL2 CDCA7 SETD6
ZBTB5 CRYZP1 METTL3 ZBTB33 SCML2 SLC11A2 REV1 ERCC3 ANKRD20A8P TUT4 GOLGA8A RP11-562I5.1 NSUN5P1 MON2 ZBTB37 ZDBF2 MSL1 RBM33 FBXL4 MSTO1 TEX56P ARGLU1 LETMD1 SRSF11 PRP4K
PRKAA2 KIAA0753 ZNF300 THOC1 IL17RB CRYGS RNPC3 RP11-175P13.3 ZBTB34 ENTPD4 NHLRC2 XPO5 ZNF449 RBL2 WDR35 YTHDC2 PRKAB2 CEP295 TIA1 CCDC93 ZNF507 MRE11 AC011290.5 FZD3 PTCD2
PANK3 RP11-474D14.2 RP11-474L23.3 ZBED5 PTPN4 MTERF2 SLC5A3 DGKE SHTN1 INVS ACAD8 TTC17 ZBTB26 CDK5RAP3 CELF1 MKLN1 SCO1 NUFIP2 AC024560.3 SEC31B RBM6 DMTF1 PDP2 UBN2 AC026348.1
KNTC1 ZNF12 UBR5 PNISR LRPPRC ZNF767P VPS13A NEK9 TBC1D8 RP11-227D13.2 PRPF38B PTAR1 ATM MLH3 DMXL1 AC064850.4 SCML1 ZNF451 FOXD4L5 CCT6A3P DDX42 BTAF1 SETD5 STK36 MTX3
ZSCAN29 USP34 TRIM66 ETAA1 DYNC1LI2 SLC7A6 ATR HERC2P2 RMP64 RGPD8 SLC4A7 RP11-619A10.1 HECTD2 ASB14 CMTM4 TAS2R14 CD46 PHIP NAA25 CDYL2 VWDE SENP6 FHIP2A SACS DMD
FUBP1 CCAR1 RP11-210N13.1 AMIGO1 ANAPC4 GNL3 MTR OR4F21 NTAN1P2 FMNL2 SNX13 WDFY2 DRC2 NFRKB RANBP6 MED23 ZSCAN12 AHCTF1 DHX15 CEP152 POGK KIF21A FRA10AC1 RP11-777F6.3 IFT172
EPM2AIP1 SHOX2 ZNF84 METAP1D SLC2A11 BRWD1 SPIN3 ZNF589 HNRNPU RBM5 SNAP25 CLHC1 CTC-448F2.6 MST1L RP11-1070B7.3 RP11-536L3.4 TRPM7 NPEPPS GCFC2 PJVK PEX1 RP11-573M3.3 AL590762.11 ZNF195 MBTD1
PFN1P2 THOC2 NFXL1 PIK3C2A WASH2P BIRC6 TAS2R4 RP11-526D8.7 PURA ZRANB2 NFE2L3P1 ACAD9 DDX5 KHDC4 IGIP DNA2 PUS7L TLL1 FAM76B ATAD5 SRSF1 RRAGB UBA5 EWSR1 AK3P3
MTCO1P1 TAS2R3 DDX39B MKRN2OS CHD6 GREB1L SAGE1 HP1BP3 PHF3 YOD1 SLF1 RP11-266L9.3 CH17-64J14.4 SREK1 CIAO1 FANCB MPHOSPH9 TTC13 EZH2 TAS2R15P MARCHF6 SMCHD1 BBS1 FAM156A RP11-568G11.4
